Kinase: EEF2K (eukaryotic elongation factor 2 kinase)
Species: Homo sapiens
Database: KEA3, PIPs library
Content: binding partners predicted by PIPs

Interacting proteins (12):
ACTG1, FXR1, HCLS1, IKBKE, JUN, JUNB, PABPC4, PARP1, PDPK1, PPID, WAS, YWHAB
